DYDC1 (Homo sapiens): relations recorded in curated interaction databases

DYDC1 interacts with ARNT2 (IntAct/BioGRID) [PMID 24722188]; BRCA2 (BioGRID) [PMID 27433848]; CCHCR1 (IntAct/BioGRID) [PMID 32296183]; CCNC (IntAct/BioGRID) [PMID 25416956]; CEP57L1 (IntAct/BioGRID) [PMID 25416956]; DPY30 (IntAct/BioGRID/HPRD) [PMID 16189514, 32296183]; ENKD1 (IntAct/BioGRID) [PMID 32296183]; HDAC4 (IntAct/BioGRID) [PMID 32296183]; HGS (IntAct/BioGRID) [PMID 26871637, 32296183]; KRT75 (IntAct/BioGRID) [PMID 32296183]; LMO2 (IntAct/BioGRID) [PMID 32296183]; LNX1 (IntAct/BioGRID) [PMID 32296183]; MID2 (IntAct/BioGRID/HPRD) [PMID 16189514, 32296183]; MOS (IntAct/BioGRID) [PMID 25416956]; NME5 (IntAct/BioGRID/HPRD) [PMID 16189514, 25416956, 31515488, 32296183]; NR3C1 (BioGRID) [PMID 31182584]; PDZD4 (IntAct/BioGRID) [PMID 32296183]; PIK3R2 (IntAct/BioGRID) [PMID 25416956]; PKN1 (IntAct/BioGRID) [PMID 32296183]; POU6F2 (IntAct/BioGRID) [PMID 32296183]; PPP2R5D (IntAct/BioGRID) [PMID 32296183]; PSMA1 (IntAct/BioGRID) [PMID 32296183]; TCHP (IntAct/BioGRID) [PMID 25416956, 32296183]; TEAD4 (IntAct/BioGRID) [PMID 32296183]; TFPT (IntAct/BioGRID) [PMID 25416956].
DYDC1 interacts with TLE5 (IntAct/BioGRID) [PMID 32296183]; TSGA10IP (IntAct/BioGRID) [PMID 32296183]; TXLNB (IntAct/BioGRID) [PMID 25416956, 32296183]; TXNDC9 (IntAct/BioGRID) [PMID 25416956]; USHBP1 (IntAct/BioGRID/HPRD) [PMID 16189514, 25416956, 32296183]; USP2 (IntAct/BioGRID) [PMID 32296183]; VPS37C (IntAct/BioGRID) [PMID 32296183]; VPS9D1 (IntAct/BioGRID) [PMID 32296183]; WAC (IntAct/BioGRID) [PMID 25416956, 32296183]; ZGPAT (IntAct/BioGRID) [PMID 25416956].
DYDC1 is in a complex with CFAP206 (IntAct) [PMID 14681455, 23993197, 25473808, 33852348, 34871179, 36355624 and 1 more]; CYB5D1 (IntAct) [PMID 14681455, 23993197, 25473808, 33852348, 34871179, 36355624 and 1 more]; DNAJB13 (IntAct) [PMID 14681455, 23993197, 25473808, 33852348, 34871179, 36355624 and 1 more]; DYNLL2 (IntAct) [PMID 14681455, 23993197, 25473808, 33852348, 34871179, 36355624 and 1 more]; IQUB (IntAct) [PMID 14681455, 23993197, 25473808, 33852348, 34871179, 36355624 and 1 more]; NME5 (IntAct) [PMID 14681455, 23993197, 25473808, 33852348, 34871179, 36355624 and 1 more]; ROPN1L (IntAct) [PMID 14681455, 23993197, 25473808, 33852348, 34871179, 36355624 and 1 more]; RSPH1 (IntAct) [PMID 14681455, 23993197, 25473808, 33852348, 34871179, 36355624 and 1 more]; RSPH14 (IntAct) [PMID 14681455, 23993197, 25473808, 33852348, 34871179, 36355624 and 1 more]; RSPH3 (IntAct) [PMID 14681455, 23993197, 25473808, 33852348, 34871179, 36355624 and 1 more]; RSPH4A (IntAct) [PMID 14681455, 23993197, 25473808, 33852348, 34871179, 36417862]; RSPH6A (IntAct) [PMID 14681455, 23993197, 25473808, 33852348, 34871179, 36355624 and 1 more]; RSPH9 (IntAct) [PMID 14681455, 23993197, 25473808, 33852348, 34871179, 36355624 and 1 more].